Organism: Arabidopsis thaliana
Source: Plant Cistrome DAP-seq (O'Malley et al. 2016)
Assay: DAP-seq on PCR-amplified, unmethylated leaf genomic DNA
Peaks: 3508
Target rule: peak summit from 1,000 bp upstream to 200 bp downstream of the gene start

Genes with a peak near their start (1115):
AAE15, ABAP1, ABCA3, ABCA6, ABCA7, ABCB11, ABCB3, ABCC10, ABCC7, ABCG35, ABCI16, ABCI9, ACLB-2, ACP1, ACR8, ACS8, ADF6, AFO, AGL103, AGL105, AGL50, AGL83, AGL86, AGP21, AGP6,
AHG2, AIG1, AIP3, AIRP1, AIRP2, AKR4C8, ALIS1, ANAC087, ANNAT4, ANX2, AO1, AOX2, APG5, APX3, APX6, ARI10, ARI12, ARI16, ARI9, ARO1, ASE3, ASN3, AT1G01100, AT1G01170, AT1G01180,
AT1G01630, AT1G02540, AT1G02550, AT1G02670, AT1G03670, AT1G03960, AT1G03990, AT1G04501, AT1G04990, AT1G05990, AT1G06923, AT1G07190, AT1G08040, AT1G08790, AT1G08910, AT1G09370, AT1G10050, AT1G10090, AT1G10780, AT1G10790, AT1G10800, AT1G10810, AT1G11100, AT1G11110, AT1G11800,
AT1G12211, AT1G12850, AT1G12855, AT1G12960, AT1G13200, AT1G13310, AT1G13640, AT1G13920, AT1G14970, AT1G15757, AT1G15760, AT1G15860, AT1G16225, AT1G16260, AT1G16270, AT1G16560, AT1G16770, AT1G16858, AT1G16860, AT1G16905, AT1G19310, AT1G19320, AT1G19390, AT1G19620, AT1G20100,
AT1G20110, AT1G20120, AT1G20240, AT1G20520, AT1G21470, AT1G22080, AT1G22570, AT1G22660, AT1G22700, AT1G23050, AT1G23460, AT1G23510, AT1G23520, AT1G23530, AT1G23560, AT1G23570, AT1G24580, AT1G25260, AT1G26390, AT1G26410, AT1G26650, AT1G26730, AT1G27050, AT1G27470, AT1G27480,
AT1G27700, AT1G28000, AT1G29200, AT1G29210, AT1G29465, AT1G29640, AT1G30830, AT1G30910, AT1G31550, AT1G31720, AT1G32160, AT1G32250, AT1G32470, AT1G32910, AT1G33475, AT1G33530, AT1G33670, AT1G34070, AT1G34110, AT1G34490, AT1G34575, AT1G34580, AT1G35330, AT1G35420, AT1G36070,
AT1G38630, AT1G43610, AT1G43630, AT1G45688, AT1G47885, AT1G48220, AT1G48400, AT1G48510, AT1G48970, AT1G49110, AT1G49560, AT1G49900, AT1G50070, AT1G50120, AT1G50470, AT1G50870, AT1G50890, AT1G51650, AT1G52430, AT1G53550, AT1G53705, AT1G53815, AT1G53820, AT1G53930, AT1G54220,
AT1G55040, AT1G55760, AT1G56400, AT1G57550, AT1G57565, AT1G58037, AT1G58120, AT1G58122, AT1G60240, AT1G60505, AT1G60750, AT1G61470, AT1G61610, AT1G62170, AT1G62520, AT1G62820, AT1G62840, AT1G62981, AT1G63010, AT1G63190, AT1G63530, AT1G63535, AT1G63570, AT1G64010, AT1G64020,
AT1G64050, AT1G64625, AT1G64800, AT1G65110, AT1G65120, AT1G65130, AT1G65140, AT1G65150, AT1G65170, AT1G65570, AT1G66130, AT1G66430, AT1G66660, AT1G67000, AT1G67020, AT1G67238, AT1G67520, AT1G67855, AT1G67856, AT1G69790, AT1G70420, AT1G70550, AT1G70640, AT1G71940, AT1G72645,
AT1G72800, AT1G73340, AT1G74360, AT1G74610, AT1G74620, AT1G74800, AT1G74820, AT1G74830, AT1G75090, AT1G75260, AT1G75290, AT1G75860, AT1G75870, AT1G77480, AT1G77730, AT1G77790, AT1G78520, AT1G78720, AT1G78940, AT1G79480, AT1G79570, AT1G80150, AT1G80230, AT1G80245, AT1G80250,
AT1G80620, AT2G01010, AT2G01023, AT2G01870, AT2G01920, AT2G02370, AT2G02410, AT2G03250, AT2G04845, AT2G04850, AT2G05320, AT2G05360, AT2G05430, AT2G05786, AT2G05790, AT2G08986, AT2G10560, AT2G14500, AT2G15130, AT2G15300, AT2G15325, AT2G15730, AT2G15740, AT2G15880, AT2G16405,
AT2G17710, AT2G17723, AT2G17845, AT2G18193, AT2G18196, AT2G18330, AT2G18720, AT2G18721, AT2G18860, AT2G18900, AT2G19090, AT2G19410, AT2G20030, AT2G20500, AT2G20805, AT2G22580, AT2G22650, AT2G22660, AT2G23060, AT2G23834, AT2G25330, AT2G25360, AT2G27410, AT2G27505, AT2G27730,
AT2G27740, AT2G28270, AT2G28570, AT2G29040, AT2G29300, AT2G29360, AT2G29870, AT2G29930, AT2G30550, AT2G31390, AT2G31410, AT2G31700, AT2G32070, AT2G32600, AT2G32820, AT2G33090, AT2G33300, AT2G33620, AT2G33855, AT2G34030, AT2G34170, AT2G34540, AT2G34890, AT2G35410, AT2G35420,
AT2G35900, AT2G37150, AT2G37160, AT2G37660, AT2G37800, AT2G38100, AT2G38150, AT2G38350, AT2G38580, AT2G38790, AT2G38900, AT2G39855, AT2G40450, AT2G41415, AT2G41770, AT2G41780, AT2G42300, AT2G42370, AT2G42910, AT2G43700, AT2G43740, AT2G43890, AT2G43960, AT2G44090, AT2G44390,
AT2G44400, AT2G44760, AT2G44930, AT2G46170, AT2G47880, AT2G48075, AT2G48080, AT3G01030, AT3G01085, AT3G01313, AT3G01316, AT3G01513, AT3G02650, AT3G03130, AT3G03140, AT3G04150, AT3G04200, AT3G04545, AT3G04550, AT3G04820, AT3G05150, AT3G05350, AT3G05858, AT3G05905, AT3G06640,
AT3G07570, AT3G08520, AT3G08530, AT3G08670, AT3G09320, AT3G09510, AT3G10986, AT3G11350, AT3G11560, AT3G11770, AT3G12420, AT3G12540, AT3G12730, AT3G12850, AT3G12860, AT3G13010, AT3G14360, AT3G14855, AT3G15040, AT3G15055, AT3G16350, AT3G16510, AT3G17530, AT3G18120, AT3G18670,
AT3G18680, AT3G19230, AT3G19240, AT3G19615, AT3G19790, AT3G20200, AT3G20220, AT3G20260, AT3G20490, AT3G20680, AT3G21120, AT3G21130, AT3G21338, AT3G21570, AT3G21650, AT3G21755, AT3G21781, AT3G21790, AT3G22030, AT3G22104, AT3G22410, AT3G22440, AT3G22690, AT3G22720, AT3G22723,
AT3G23175, AT3G24250, AT3G24840, AT3G25120, AT3G25130, AT3G25200, AT3G25550, AT3G25590, AT3G25960, AT3G26490, AT3G26580, AT3G27090, AT3G27390, AT3G28510, AT3G28610, AT3G30705, AT3G42770, AT3G43430, AT3G43431, AT3G43750, AT3G43940, AT3G43950, AT3G44006, AT3G44760, AT3G44783,
AT3G45330, AT3G45390, AT3G45670, AT3G45760, AT3G46720, AT3G46800, AT3G46890, AT3G46920, AT3G46930, AT3G47010, AT3G47180, AT3G47660, AT3G48020, AT3G48210, AT3G48275, AT3G48400, AT3G48450, AT3G49051, AT3G49890, AT3G49970, AT3G50190, AT3G50290, AT3G50674, AT3G50835, AT3G50990,
AT3G51265, AT3G51270, AT3G51320, AT3G51325, AT3G51580, AT3G52345, AT3G52350, AT3G53040, AT3G53320, AT3G53490, AT3G53550, AT3G53650, AT3G54000, AT3G54040, AT3G54130, AT3G55920, AT3G56160, AT3G56580, AT3G56810, AT3G57020, AT3G57460, AT3G57790, AT3G57800, AT3G57930, AT3G57940,
AT3G57950, AT3G58020, AT3G58210, AT3G58250, AT3G58340, AT3G58400, AT3G59110, AT3G59170, AT3G59455, AT3G59840, AT3G60110, AT3G60328, AT3G60410, AT3G60560, AT3G63003, AT3G63006, AT3G63050, AT3G63290, AT3G63320, AT3G63360, AT4G00560, AT4G00780, AT4G01230, AT4G01810, AT4G02870,
AT4G03285, AT4G03290, AT4G04090, AT4G04972, AT4G04980, AT4G05240, AT4G05260, AT4G05265, AT4G05270, AT4G05494, AT4G08280, AT4G08351, AT4G08730, AT4G08740, AT4G09100, AT4G09120, AT4G09130, AT4G09300, AT4G09940, AT4G09970, AT4G10596, AT4G11560, AT4G11570, AT4G12065, AT4G13620,
AT4G14615, AT4G15040, AT4G16230, AT4G16355, AT4G16720, AT4G16745, AT4G17210, AT4G17260, AT4G17270, AT4G18100, AT4G18490, AT4G19370, AT4G19400, AT4G19570, AT4G20095, AT4G20200, AT4G21250, AT4G21260, AT4G21705, AT4G22754, AT4G22758, AT4G23510, AT4G26582, AT4G28300, AT4G28330,
AT4G28430, AT4G28460, AT4G28790, AT4G29905, AT4G30030, AT4G30050, AT4G30310, AT4G30650, AT4G30872, AT4G31070, AT4G31460, AT4G31615, AT4G31620, AT4G32785, AT4G32790, AT4G33040, AT4G33150, AT4G33170, AT4G33610, AT4G34215, AT4G34220, AT4G34930, AT4G35025, AT4G35030, AT4G36120,
AT4G36130, AT4G36420, AT4G36560, AT4G36580, AT4G36610, AT4G36790, AT4G37170, AT4G37175, AT4G37409, AT4G37510, AT4G38050, AT4G38052, AT4G38552, AT4G38560, AT4G38870, AT4G39290, AT4G39300, AT4G39530, AT4G39840, AT5G02385, AT5G02460, AT5G03450, AT5G03452, AT5G05020, AT5G05880,
AT5G05900, AT5G05910, AT5G07135, AT5G07810, AT5G09770, AT5G10210, AT5G10340, AT5G10660, AT5G11820, AT5G11830, AT5G11990, AT5G12100, AT5G12300, AT5G13340, AT5G13350, AT5G14690, AT5G14700, AT5G14990, AT5G15570, AT5G16420, AT5G17980, AT5G18090, AT5G18160, AT5G18850, AT5G18910,
AT5G18920, AT5G18970, AT5G19390, AT5G19860, AT5G20885, AT5G22190, AT5G22850, AT5G24390, AT5G24879, AT5G24880, AT5G24940, AT5G25102, AT5G25330, AT5G25430, AT5G25470, AT5G26114, AT5G26731, AT5G28190, AT5G33370, AT5G35950, AT5G37050, AT5G37140, AT5G37320, AT5G37420, AT5G37430,
AT5G37920, AT5G38250, AT5G38386, AT5G38490, AT5G39230, AT5G39460, AT5G39480, AT5G39940, AT5G40140, AT5G40400, AT5G40880, AT5G41550, AT5G41774, AT5G41780, AT5G42010, AT5G43520, AT5G44345, AT5G44375, AT5G44550, AT5G44950, AT5G44960, AT5G46105, AT5G46490, AT5G46640, AT5G47306,
AT5G47590, AT5G48510, AT5G48690, AT5G48710, AT5G48940, AT5G49320, AT5G49350, AT5G49900, AT5G50230, AT5G51110, AT5G51260, AT5G51840, AT5G52270, AT5G52330, AT5G52780, AT5G52990, AT5G53490, AT5G53635, AT5G53960, AT5G54365, AT5G54370, AT5G54940, AT5G55150, AT5G55840, AT5G56400,
AT5G56530, AT5G56560, AT5G56890, AT5G57080, AT5G57270, AT5G57960, AT5G57970, AT5G58412, AT5G58720, AT5G60060, AT5G60070, AT5G60330, AT5G60335, AT5G60520, AT5G61890, AT5G62970, AT5G63690, AT5G64030, AT5G64110, AT5G64220, AT5G64500, AT5G64780, AT5G65030, AT5G65130, AT5G65305,
AT5G65920, AT5G66050, AT5G67410, AT5G67540, AT5G67640, ATK3, ATL63, ATUBC2-1, BAG2, BAP2, BCS1, BGAL9, BGLU46, BHLH101, BHLH32, BIP3, BOR5, BPS3, BRH1, BUB3.2, BZIP49, C/VIF1, CA2, CAN, CAT9,
CB5-C, CBF2, CBL, CBSX3, CCD8, CCL, CDC25, CDG1, CDKC;1, CEL5, CESA9, CHLM, CIPK17, CIPK19, CKB3, ckl12, CKL6, CKS, CLE1, CLE10, CLE16, CLE9, CNGC15, CNGC16, COBL10,
cpHsc70-2, CPK16, CPK25, CRD1, CRK12, CRK13, CRK31, CRK36, CRK40, CRL, CRT1b, CRY2, CSLB01, CYCD7;1, CYP702A3, CYP706A7, CYP710A3, CYP71B13, CYP71B34, CYP71B38, CYP86C2, CYP88A3, CYP96A1, DAN1, DAZ2,
DBR1, DCL4, DGS1, DIR6, DJ1A, DOX1, DREB19, DRP4A, DRP5A, DUR, DYT1, EBS3, EC1.3, ECT8, eIF6B, EIR1, ELF5A-3, EMB1270, EMB2217, emb2731, ENDO5, ENODL20, EPR1, ERD7, ESP,
ETG1, EXO70G2, EXO70H1, FBD1, FDM3, FLS5, FRA1, FUM2, FY, GAD5, GAE3, GATA23, GFAT, GGPS2, GH9A1, GH9B16, GlcNAc1pUT2, GLN1;4, GLP10, GLP4, GLR2.4, GLYI8, GNA1, GPAT5, GSNAP,
GSTF12, GSTF7, GSTU2, GUS2, GXM3, HA8, HAC12, HB30, HCD1, HCEF1, HDG7, HDH, hemf2, HIR2, HIS1-3, HO4, HOL2, HSBP, HSFA7A, HSL1, IAA18, IAA29, IAA31, ICK1, IDH-IV,
ILL5, IPT2, IQD10, IQD13, IQD18, IQD26, IRX1, JAC1, KAC2, KINESIN-13A, KLCR1, KLCR3, KOB1, KPL, LAC17, LCB1, LCR32, LCR38, LPLAT2, LSF1, MAP1B, MAP65-2, MAP65-9, MEB1, MEE27,
MEE48, MEF18, MGD1, MGP4, MIF3, MIOX2, MIR156h, MIR167c, MIR172d, MIR393b, MIR399c, MIR822, MIR834, ML3, MMZ1, MPK1, MPK20, MS2, MSL6, MYB120, MYB49, NAC010, NAC042, NAC046, NAC073,
NAC083, NAKR3, NAT7, NDP1, Nek7, NHL25, NIMIN1, NPC4, NRAMP6, NRPD1A, NTL, OFP17, OFP4, OTP86, PAB1, PAP1, PAP18, PDE247, PDLP7, PDLP8, PDV2, PERK11, PERK9, PEX11D, PGSIP1,
PHE1, PHT1;5, PI, PIF7, PIMT1, PIMT2, PIR121, PIRL3, PLA2-GAMMA, PLIM2b, PLL5, PLT2, PP2-B10, PPa5, PQL3, PRA8, PRB1, PRMT10, PRMT6, PSB28, PSD2, PSF2, PSKR2, PTAC16, PTR5,
PUM21, PUM22, PUM24, PUP6, PUR7, PWD, RAB28, RABA1g, RALFL19, RALFL20, RALFL24, RALFL5, RBL4, RBOHB, REM22, RGTA2, RIC3, RIC4, RIC5, RID2, RLK, RLM1, RLP20, RLP23, RLP30,
RLP36, RLP55, RLP7, ROC4, ROPGAP3, ROPGEF10, ROPGEF3, RPD1, RPS5, RPT5B, RR16, RR17, RR18, RR20, RTFL10, RTFL11, RTFL9, RTM2, RUS2, RUXF, RWA1, SAL2, SAUR20, SCE1, scpl28,
SCPL7, SCRL23, SDP1-LIKE, SEC15A, SERAT2;1, SHH1, SK13, SK21, SLK2, SmD3, SNL1, SP1L5, SPDS3, SPK1, SPP1, SPPL5, SRP2, ST2A, STP6, SUC9, SUT2, SVL4, SYTD, TAF14, TAPX,
TBL14, TDX, TET13, TET14, THFS, TOC33, TPS02, TRFL4, TRM14, TRM3, TSO1, TTG2, TUB4, U1A, U6-29, UBC29, UBP18, UGD2, UGE3, UGT73C6, UGT74B1, UGT76C1, UMAMIT36, UNE12, UNE14,
UXS3, VAB2, VAG2, VAMP724, VEL1, WAK5, WDL1, WIH3, WRKY49, XLG1, XLG2, XTH19, YKT61, YSL2, YUC8

Regulon: VND6 binding targets
Family: NAC
GEO sample: GSM1925606
